# circadian temperature homeostasis

Organism: Macaca mulatta
Source: Gene Ontology annotations
Aspect: biological process
Evidence codes: IEA electronic annotation

Any homeostatic process in which an organism modulates its internal body temperature at different values with a regularity of approximately 24 hours.

Genes annotated directly (3):
- EGR1 (early growth response 1): involved in, IEA
- NR1D1 (nuclear receptor subfamily 1 group D member 1): involved in, IEA
- TNFRSF11A (TNF receptor superfamily member 11a): involved in, IEA

Identifier: GO:0060086
Synonyms: circadian thermoregulation
Parent terms: is a temperature homeostasis; is a circadian rhythm
